Organism: Homo sapiens
Source: Enrichr library Jensen DISEASES
Set type: genes associated with a disease
Resource: http://diseases.jensenlab.org/

Genes (16):
SIX3, PKHD1, ARPP21, TSC2, POMC, MLANA, MEN1, AKT3, KCTD1, EMX2, MTOR, ZNF674, FBXW5, DCX, TSC1, NF1

Gene list: Tuberous sclerosis
